epha2a
Danio rerio, FishEnrichr library GO Biological Process 2018

Set type: genes annotated to a Gene Ontology biological process

Genes (27):
met, epha2b, erbb3b, insrb, ephb1, csf1ra, kita, erbb4a, vac14, mst1ra, egfra, tie1, fgfr4, kitb, ephb3, csf1rb, erbb4b, mst1rb, fgfr3, ephb3a, fgfr2, ntrk1, ephb6, ek1, kdr,
insra, erbb3a
